PEBP1 (Homo sapiens): relations recorded in curated interaction databases

PEBP1 interacts with AAR2 (BioGRID) [PMID 28515276]; ABAT (BioGRID) [PMID 35831314]; ABCE1 (BioGRID) [PMID 25659154]; ABHD11 (BioGRID) [PMID 31536960]; ACSL5 (IntAct/BioGRID) [PMID 31980649]; ACTC1 (BioGRID) [PMID 30890647]; AGR2 (BioGRID) [PMID 30575818]; AK4 (BioGRID) [PMID 31536960]; AKT1 (BioGRID) [PMID 16027165]; ALDOC (IntAct/BioGRID) [PMID 31980649]; ALOX15 (IntAct/DIP/BioGRID) [PMID 21831839]; ANP32A (BioGRID) [PMID 24981860]; ANP32B (BioGRID) [PMID 24981860]; ANXA1 (IntAct/BioGRID) [PMID 31980649]; ANXA2 (IntAct/BioGRID) [PMID 31980649]; ANXA2P2 (IntAct) [PMID 31980649]; ANXA5 (BioGRID) [PMID 24981860]; ARGLU1 (IntAct/BioGRID) [PMID 31980649]; ASNS (BioGRID) [PMID 26344197]; ATP1A1 (IntAct/BioGRID) [PMID 31980649]; ATP1B3 (IntAct/BioGRID) [PMID 31980649]; ATP5IF1 (IntAct/BioGRID) [PMID 24981860, 31980649]; ATP5PO (BioGRID) [PMID 31980649]; AURKA (BioGRID) [PMID 32989298]; BAG1 (BioGRID) [PMID 34428256].
PEBP1 interacts with BAG3 (BioGRID) [PMID 23824909]; BAG6 (BioGRID) [PMID 31536960]; BAP1 (BioGRID) [PMID 35446349]; BASP1 (BioGRID) [PMID 24981860]; BICD2 (BioGRID) [PMID 28718761]; BIRC3 (BioGRID) [PMID 30948266]; BOLA2 (IntAct/BioGRID) [PMID 31980649]; BOLA2B (IntAct/BioGRID) [PMID 31980649]; BRAF (BioGRID) [PMID 15886202]; BRD4 (BioGRID) [PMID 32416067]; BSG (BioGRID) [PMID 34709727]; C11orf54 (BioGRID) [PMID 26344197]; CACHD1 (HPRD) [PMID 12421765]; CACYBP (IntAct/BioGRID) [PMID 31980649]; CALM1 (BioGRID) [PMID 24981860]; CALM2 (BioGRID) [PMID 24981860]; CALM3 (BioGRID) [PMID 24981860]; CALR (BioGRID) [PMID 24981860]; CANX (IntAct/BioGRID) [PMID 31980649]; CCNF (BioGRID) [PMID 33729478, 36114006]; CD151 (IntAct/BioGRID) [PMID 31980649]; CD59 (BioGRID) [PMID 31536960]; CDC42 (BioGRID) [PMID 31536960]; CDK2 (IntAct) [PMID 17353931]; CFL1 (BioGRID) [PMID 26344197].
PEBP1 interacts with CFTR (IntAct) [PMID 36012204]; CHUK (HPRD) [PMID 11585904]; CKB (IntAct/BioGRID) [PMID 31980649]; COA4 (BioGRID) [PMID 31536960]; COIL (BioGRID) [PMID 34079125]; COPS5 (BioGRID) [PMID 31950832]; COX17 (BioGRID) [PMID 31536960]; CP (IntAct/BioGRID) [PMID 31980649]; CWC25 (IntAct/BioGRID) [PMID 31980649]; CYB5R3 (BioGRID) [PMID 31536960]; DBI (BioGRID) [PMID 31536960]; DCTD (BioGRID) [PMID 35831314]; DCTN2 (BioGRID) [PMID 34079125]; DDX39B (BioGRID) [PMID 24981860]; DLST (IntAct/BioGRID) [PMID 31980649]; DNMT1 (IntAct/BioGRID) [PMID 21653829]; DSG1 (IntAct/BioGRID) [PMID 31980649]; DSP (IntAct/BioGRID) [PMID 31980649]; EIF3A (IntAct/BioGRID) [PMID 31980649]; EIF3H (IntAct/BioGRID) [PMID 31980649]; EIF6 (BioGRID) [PMID 24981860]; EP300 (BioGRID) [PMID 30110629]; EPB41 (IntAct) [PMID 17353931]; EPHA2 (IntAct/BioGRID) [PMID 31980649]; EPHA6 (IntAct/BioGRID) [PMID 35384245].
PEBP1 interacts with EPHA8 (IntAct/BioGRID) [PMID 35384245]; ERBB2 (IntAct/BioGRID) [PMID 31980649]; ESF1 (BioGRID) [PMID 31536960]; EZH2 (BioGRID) [PMID 36517590]; FASN (IntAct/BioGRID) [PMID 31980649]; FKBP1A (IntAct/BioGRID) [PMID 31980649]; FKBP3 (BioGRID) [PMID 24981860]; FOXC1 (BioGRID) [PMID 34551306]; FTSJ1 (IntAct) [PMID 17353931]; GABARAPL2 (IntAct) [PMID 20562859]; GDI2 (IntAct/BioGRID) [PMID 31980649]; GNPDA2 (BioGRID) [PMID 26344197]; GOLGA5 (BioGRID) [PMID 31536960]; GOT2 (BioGRID) [PMID 35831314]; GPI (BioGRID) [PMID 35831314]; GRK2 (BIND/BioGRID/HPRD) [PMID 14654844]; GSDMB (BioGRID) [PMID 21988832]; GSN (IntAct/BioGRID) [PMID 31980649]; HCCS (BioGRID) [PMID 31536960]; HLA-B (IntAct) [PMID 17353931]; HMGA1 (IntAct/BioGRID) [PMID 31980649]; HMGN1 (BioGRID) [PMID 24981860]; HNF1A (BioGRID) [PMID 18160415]; HNRNPH1 (BioGRID) [PMID 26760575]; HPX (IntAct/BioGRID) [PMID 31980649].
PEBP1 interacts with HSPA1A (BioGRID) [PMID 32687490]; HSPA1B (BioGRID) [PMID 32687490]; HSPA7 (BioGRID) [PMID 32687490]; HSPB1 (IntAct/BioGRID) [PMID 31980649]; HSPE1 (IntAct/BioGRID) [PMID 26344197, 31980649]; IER3IP1 (IntAct/BioGRID) [PMID 31980649]; IGBP1 (BioGRID) [PMID 22939629]; IKBKB (HPRD) [PMID 11585904]; IQCB1 (IntAct/BioGRID) [PMID 21565611]; ISG15 (BioGRID) [PMID 34599178]; ITGA3 (IntAct/BioGRID) [PMID 31980649]; IVNS1ABP (IntAct/BioGRID) [PMID 31980649]; JAK1 (IntAct/BioGRID) [PMID 31980649]; JUP (IntAct/BioGRID) [PMID 31980649]; KDELR1 (IntAct/BioGRID) [PMID 31980649]; KIAA1549 (BioGRID) [PMID 15886202]; LAMTOR1 (BioGRID) [PMID 34079125]; LAMTOR2 (BioGRID) [PMID 31536960]; LDHAL6A (BioGRID) [PMID 26344197]; LGALS3 (BioGRID) [PMID 26344197]; LMAN2 (IntAct/BioGRID) [PMID 31980649]; LMTK3 (IntAct/BioGRID) [PMID 35384245]; LRRK2 (IntAct/BioGRID) [PMID 31046837]; LSS (BioGRID) [PMID 31536960]; LYPLAL1 (BioGRID) [PMID 35831314].
PEBP1 interacts with MAGEE1 (IntAct/BioGRID) [PMID 31980649]; MAP2K1 (BioGRID/HPRD) [PMID 10757792]; MAP2K2 (IntAct/BioGRID) [PMID 32707033]; MAP3K14 (HPRD) [PMID 11585904]; MAP3K7 (IntAct/BioGRID/HPRD) [PMID 11585904, 32707033]; MAPK1 (BioGRID/HPRD) [PMID 10757792, 17097642]; MAPRE1 (BioGRID) [PMID 34079125]; MAPT (IntAct) [PMID 35063084]; MARCKS (IntAct/BioGRID) [PMID 24981860, 31980649, 34079125]; MAT2A (IntAct/BioGRID) [PMID 31980649]; MB (BioGRID) [PMID 35831314]; MCL1 (BioGRID) [PMID 31536960]; MDH2 (IntAct/BioGRID) [PMID 31980649]; MED10 (IntAct/HPRD) [PMID 16169070]; MERTK (IntAct/BioGRID) [PMID 35384245]; MIF (BioGRID) [PMID 24981860, 35831314]; MLLT11 (BioGRID) [PMID 31536960]; MOV10 (BioGRID) [PMID 22658674]; MSRB2 (BioGRID) [PMID 31536960]; MTHFD2 (BioGRID) [PMID 31536960]; MTMR14 (IntAct/BioGRID) [PMID 31980649]; MYDGF (BioGRID) [PMID 31536960]; MYLK4 (IntAct/BioGRID) [PMID 32707033]; NAA40 (BioGRID) [PMID 33916271]; NACA (BioGRID) [PMID 24981860].
PEBP1 interacts with NEDD4 (IntAct/BioGRID) [PMID 24981860]; NFE2L2 (IntAct) [PMID 34591642]; NHLRC2 (BioGRID) [PMID 31594818]; NIT2 (BioGRID) [PMID 35831314]; NKX3-1 (BioGRID) [PMID 18816836]; NLRP7 (BioGRID) [PMID 33838681]; NQO1 (BioGRID) [PMID 35831314]; NR2C2 (HPRD) [PMID 11585904]; NRP1 (BioGRID) [PMID 34709727]; NSDHL (BioGRID) [PMID 31536960]; NSFL1C (BioGRID) [PMID 31536960]; NUP35 (BioGRID) [PMID 32344865]; NXF1 (BioGRID) [PMID 22658674]; OR2C1 (BioGRID) [PMID 24981860]; PABPC3 (BioGRID) [PMID 26344197]; PACSIN3 (IntAct) [PMID 17353931]; PAK2 (IntAct) [PMID 17353931]; PANX1 (BioGRID) [PMID 34079125]; PARK7 (BioGRID) [PMID 24981860]; PDIA3 (BioGRID) [PMID 24981860]; PDIA4 (BioGRID) [PMID 24981860]; PFKFB3 (IntAct/BioGRID) [PMID 31980649]; PFN1 (BioGRID) [PMID 24981860]; PGAM1 (BioGRID) [PMID 24981860]; PGK1 (BioGRID) [PMID 24981860].
PEBP1 interacts with PGLS (BioGRID) [PMID 26344197]; PHOSPHO1 (IntAct/BioGRID) [PMID 28330616]; PICK1 (IntAct/BioGRID) [PMID 32296183]; PIK3R1 (IntAct) [PMID 17474147]; PINX1 (IntAct) [PMID 17353931]; PIR (BioGRID) [PMID 35831314]; PMAIP1 (BioGRID) [PMID 32913203]; PMM2 (BioGRID) [PMID 35831314]; POR (IntAct/BioGRID) [PMID 31980649]; PPARD (HPRD) [PMID 15001550]; PPIA (BioGRID) [PMID 26344197]; PPIB (BioGRID) [PMID 24981860]; PPM1B (IntAct/BioGRID) [PMID 31980649]; PRDX1 (BioGRID) [PMID 22939629]; PRDX3 (BioGRID) [PMID 24981860]; PRDX5 (BioGRID) [PMID 26344197]; PRKCA (BIND/HPRD) [PMID 14654844]; PRKCB (HPRD) [PMID 14654844]; PRKCD (BIND/HPRD) [PMID 14654844]; PRKCG (HPRD) [PMID 14654844]; PRKCSH (BioGRID) [PMID 24981860]; PRKCZ (IntAct/BioGRID/HPRD) [PMID 14654844, 32707033]; PRKD2 (IntAct/BioGRID) [PMID 32707033]; PRPS1 (IntAct/BioGRID) [PMID 31980649]; PRPSAP2 (IntAct/BioGRID) [PMID 31980649].
PEBP1 interacts with PTGR1 (BioGRID) [PMID 22939629]; PTK7 (IntAct/BioGRID) [PMID 31980649]; PTMS (BioGRID) [PMID 24981860]; PTPRD (BioGRID) [PMID 31536960]; PYCR1 (IntAct/BioGRID) [PMID 31980649]; RAB18 (IntAct/BioGRID) [PMID 31980649]; RAB26 (BioGRID) [PMID 31536960]; RAB6A (BioGRID) [PMID 31536960]; RAF1 (BIND/IntAct/DIP/BioGRID/HPRD) [PMID 10757792, 14654844, 15886202, 17097642, 19103740, 21831839]; RBM10 (BioGRID) [PMID 31536960]; RBM8A (BioGRID) [PMID 24981860]; REEP5 (BioGRID) [PMID 34079125]; RFK (BioGRID) [PMID 26344197]; RIGI (BioGRID) [PMID 32513696]; RIOK1 (IntAct/BioGRID) [PMID 31980649]; RIPK4 (IntAct/BioGRID) [PMID 32707033]; RMDN3 (BioGRID) [PMID 32877691]; ROS1 (IntAct/BioGRID) [PMID 35384245]; RPP25 (BioGRID) [PMID 31536960]; RPS27A (IntAct/BioGRID) [PMID 31980649]; S100A11 (BioGRID) [PMID 35831314]; S100A4 (IntAct/BioGRID) [PMID 31980649]; S100A6 (IntAct/BioGRID) [PMID 31980649]; SAR1A (BioGRID) [PMID 35844135]; SCLT1 (IntAct/BioGRID) [PMID 26638075].
PEBP1 interacts with SEC14L2 (BioGRID) [PMID 35831314]; SERPINH1 (IntAct/BioGRID) [PMID 31980649]; SFN (IntAct/BioGRID) [PMID 31980649]; SGPL1 (IntAct/BioGRID) [PMID 31980649]; SH3BGRL3 (BioGRID) [PMID 31536960]; SHMT2 (IntAct/BioGRID) [PMID 31980649]; SLC16A3 (IntAct/BioGRID) [PMID 31980649]; SLC25A32 (BioGRID) [PMID 26344197]; SMARCB1 (IntAct) [PMID 30108113]; SMYD2 (IntAct) [PMID 17353931]; SNCA (BioGRID) [PMID 36634849]; SOD1 (BioGRID) [PMID 24981860, 26344197]; SOD2 (BioGRID) [PMID 26344197]; SOX2 (BioGRID) [PMID 34732716]; SPCS2 (BioGRID) [PMID 31536960]; SPR (BioGRID) [PMID 26344197]; SQSTM1 (BioGRID) [PMID 34079125]; STC2 (IntAct/BioGRID/HPRD) [PMID 16169070]; STIP1 (BioGRID) [PMID 26344197]; STK38 (IntAct/BioGRID) [PMID 31980649]; STMN1 (IntAct/BioGRID) [PMID 24981860, 31980649]; STXBP2 (BioGRID) [PMID 31536960]; STYX (IntAct/BioGRID) [PMID 28007894]; SUMO2 (BioGRID) [PMID 24981860]; TEK (IntAct/BioGRID) [PMID 35384245].
PEBP1 interacts with TKT (BioGRID) [PMID 24981860]; TMBIM4 (IntAct) [PMID 17353931]; TMED4 (IntAct/BioGRID) [PMID 31980649]; TMED5 (IntAct/BioGRID) [PMID 31980649]; TMEM33 (IntAct/BioGRID) [PMID 31980649]; TMSB10 (IntAct/BioGRID) [PMID 31980649]; TNFRSF19 (IntAct) [PMID 30337686]; TPI1 (BioGRID) [PMID 35831314]; TPM3 (BioGRID) [PMID 24981860]; TRAF6 (IntAct/BioGRID) [PMID 20043910]; TRIAP1 (BioGRID) [PMID 31536960]; TRIM24 (IntAct/BioGRID) [PMID 24981860]; TRIM67 (BioGRID) [PMID 36215168]; TRPV2 (IntAct) [PMID 29719613]; TST (BioGRID) [PMID 31536960, 35831314]; TXLNG (BioGRID) [PMID 31536960]; TXNDC12 (IntAct/BioGRID) [PMID 31536960, 31980649]; UBE2M (BioGRID) [PMID 28581483]; UBE2N (BioGRID) [PMID 31536960]; UBE3C (BioGRID) [PMID 35840930]; UCHL3 (BioGRID) [PMID 26344197]; VHL (IntAct) [PMID 17353931]; WBP11 (BioGRID) [PMID 31536960]; YKT6 (BioGRID) [PMID 26344197]; YWHAB (IntAct/BioGRID) [PMID 31980649].
PEBP1 interacts with ZRANB1 (BioGRID) [PMID 35944360].